actin filament-based movement
Canis lupus familiaris, Gene Ontology annotations

Movement of organelles or other particles along actin filaments, or sliding of actin filaments past each other, mediated by motor proteins.

Identifier: GO:0030048
Parent terms: is a actin filament-based process
Child terms with annotated genes: nuclear migration along microfilament (1); actin-mediated cell contraction (32)
Aspect: biological process
Evidence codes: IBA biological aspect of ancestor; IEA electronic annotation; ISS sequence or structural similarity

Genes annotated directly (2):
- MYH9 (myosin heavy chain 9): involved in, IEA; ISS
- MYO9B (myosin IXB): involved in, IEA; IBA

Genes annotated directly: involved in, IBA; IEA (7):
MYO1B, MYO1H, MYO1G, MYO1D, MYO7A, MYO1A, MYO6

Genes annotated directly: involved in, IEA (4):
- MYO1C (myosin IC)
- WIPF1 (WAS/WASL interacting protein family member 1)
- MYO5C (myosin VC)
- MYO5A (myosin VA)

Further genes annotated to more specific terms (33):
A0A8I3MQN7, A0A8I3P4I4, A0A8I3PYI8, CACNA1D, CACNA2D1, CACNB2, CCDC88C, DLG1, EPDR1, KCNA5, KCNE2, KCNE3, KCNE5, KCNH2, KCNJ8, KCNQ1, LUZP1, MYH7, MYH8, PDPN, PKP2, QKI, SCN10A, SCN1A, SCN1B,
SCN2B, SCN3B, SCN5A, SNTA1, SUN2, TNNC1, TNNT2, VIL1
